GO term: magnesium ion transport
Species: Xenopus laevis
Database: Gene Ontology annotations
Description: The directed movement of magnesium (Mg) ions into, out of or within a cell, or between cells, by means of some agent such as a transporter or pore.
Identifier: GO:0015693
Parent terms: is a metal ion transport
Aspect: biological process
Evidence codes: IEA electronic annotation; ISS sequence or structural similarity

Genes annotated directly (3):
- slc41a2.L (solute carrier family 41 member 2 L homeolog): acts upstream of or within, ISS
- mmgt1.S (membrane magnesium transporter 1 S homeolog): acts upstream of or within, ISS
- mmgt1.L (membrane magnesium transporter 1 L homeolog): acts upstream of or within, ISS

Genes annotated directly: acts upstream of or within, IEA (13):
- magt1.L (magnesium transporter 1 L homeolog)
- magt1.S (magnesium transporter 1 S homeolog)
- MGC108429.L (MGC108429 protein L homeolog)
- nipa1.L (NIPA magnesium transporter 1 L homeolog)
- nipa2.S (NIPA magnesium transporter 2 S homeolog)
- nipal1.L (NIPA-like domain containing 1 L homeolog)
- nipal2.L (NIPA-like domain containing 2 L homeolog)
- nipal2.S (NIPA-like domain containing 2 S homeolog)
- nipal3.L (NIPA-like domain containing 3 L homeolog)
- nipal3.S (NIPA-like domain containing 3 S homeolog)
- nipal4.L (NIPA-like domain containing 4 L homeolog)
- nipal4.S (NIPA-like domain containing 4 S homeolog)
- tusc3.L (tumor suppressor candidate 3 L homeolog)
